short-chain fatty acid transport
Gallus gallus, Gene Ontology annotations

The directed movement of short-chain fatty acids into, out of or within a cell, or between cells, by means of some agent such as a transporter or pore. A short-chain fatty acid has an aliphatic tail containing fewer than 6 carbons.

Identifier: GO:0015912
Parent terms: is a fatty acid transport
Child terms with annotated genes: short-chain fatty acid transmembrane transport (1)
Aspect: biological process
Evidence codes: IEA electronic annotation

Genes annotated directly (1):
- CD36 (CD36 molecule): involved in, IEA

Further genes annotated to more specific terms (1):
SLC5A8
